RNAi Phenotypes WormBase 2018
Organism: Caenorhabditis elegans
Source: WormEnrichr
Each entry lists genes associated with a phenotype.

## VPC cell division variant WBPhenotype:0000345
Genes: cki-1, sop-3, cdk-8, lin-35, dpy-22, elac-2

## Fluorouracil resistant WBPhenotype:0001649
Genes: Y56A3A.30, ung-1, umps-1, C29F7.3, upp-1, fbn-1

## meiosis metaphase to anaphase transition block WBPhenotype:0001216
Genes: cdc-26, emb-27, K10D2.5, cks-1, emb-1

## mRNA expression ectopic WBPhenotype:0001915
Genes: mex-6, mex-5, pop-1, mex-1, spn-4

## transgene expression undetectable cell specific WBPhenotype:0001376
Genes: med-1, mab-5, fozi-1, pop-1, med-2

## gut granule biogenesis reduced WBPhenotype:0000706
Genes: par-5, glo-3, apb-3, pgp-2, pop-1, clec-178, skn-1

## two fold arrest WBPhenotype:0000494
Genes: dlg-1, eps-8, unc-45, rsp-3, let-805, nhr-60

## interphase entry defective early emb WBPhenotype:0001043
Genes: C09G4.4, paa-1, cul-2, let-92, cks-1

## gonad sheath contraction rate reduced WBPhenotype:0001200
Genes: plc-3, let-23, itr-1, gdi-1, vab-1, plc-1

## posterior body wall contraction defecation cycle variant WBPhenotype:0000157
Genes: plc-3, itr-1, stim-1, egl-8, inx-16

## nucleus defective early emb WBPhenotype:0001138
Genes: npp-19, air-1, dnc-1, dnc-2, npp-8, npp-12, mel-28

## pharyngeal pumping rate variant WBPhenotype:0001006
Genes: itr-1, algn-10, mec-14, lat-1, frh-1

## pachytene arrested germline nuclei WBPhenotype:0001797
Genes: larp-1, ksr-2, mek-2, lin-45, mpk-1

## reproductive system physiology variant WBPhenotype:0000613
Genes: hlh-17, elo-2, cku-80, hlh-32, hlh-31

## anchor cell invasion variant WBPhenotype:0001652
Genes: pat-3, pat-4, ina-1, egl-43, fos-1, tln-1

## cortical granule exocytosis variant WBPhenotype:0002076
Genes: emb-27, rab-11.1, sep-1, rab-6.1, cdk-1

## diet induced life span variant WBPhenotype:0001837
Genes: R12B2.6, R12B2.13, chc-1, fasn-1, mdt-15, let-711, sca-1, unc-70

## muscle attachment variant WBPhenotype:0000474
Genes: unc-23, eps-8, ten-1, mup-4, mua-3

## precocious heterochronic variations WBPhenotype:0000439
Genes: hbl-1, kin-20, lin-14, lin-42, tim-1

## hypodermis disorganized WBPhenotype:0000189
Genes: ten-1, gex-3, gex-2, F56A11.6, wip-1

## progressive paralysis WBPhenotype:0000473
Genes: pat-3, tln-1, unc-52, coq-1, pat-2

## mitochondrial content increased WBPhenotype:0002267
Genes: phb-2, rict-1, phb-1, sgk-1, gei-8

## aneuploidy WBPhenotype:0001882
Genes: capg-1, air-1, knl-1, tbg-1, dlc-1

## organism morphology variable WBPhenotype:0000409
Genes: egl-27, lin-40, nob-1, php-3, pxn-2, pat-2

## early endosome morphology variant WBPhenotype:0002092
Genes: sand-1, F49C12.12, ifo-1, hpo-34, F25H2.4, lpin-1, vps-15, vps-34

## pathogen load variant WBPhenotype:0001819
Genes: nol-6, lys-7, T07C4.3, lys-8, thn-3, thn-2, thn-1, spp-1

## reduced levels of reduced glutathione WBPhenotype:0001900
Genes: par-5, M117.3, daf-16, sir-2.1, ftt-2, frh-1

## golgi apparatus localization variant WBPhenotype:0002102
Genes: par-5, F49C12.12, M117.3, ifo-1, hpo-34, F25H2.4, lpin-1

## dauer arrest variant WBPhenotype:0000159
Genes: par-5, M117.3, cki-1, hpd-1, akt-1, mrp-5, ftt-2, daf-12

## gamma ray induced apoptosis increased WBPhenotype:0001391
Genes: mrg-1, cgh-1, car-1, prmt-5, gla-3, mev-1, cey-3, ced-9

## reduced levels of reactive oxygen species WBPhenotype:0002239
Genes: prx-5, prx-13, phb-2, phb-1, skpo-3, prx-11, frh-1, pxmp-4

## male response to contact defective WBPhenotype:0004004
Genes: kin-3, nphp-4, asg-2, cwp-5, kin-10, atp-2, nphp-1, asb-1

## cell cycle variant WBPhenotype:0000740
Genes: cki-1, san-1, wrn-1, chk-1, mdf-1, gid-7

## eggshell morphology variant WBPhenotype:0001836
Genes: cyp-31A5, cyp-31A3, nhr-23, cyp-31A2, rad-51

## larval development retarded WBPhenotype:0000442
Genes: rpoa-12, rpc-2, tftc-3, rpb-11, rpc-25, hach-1

## cell corpse number variant WBPhenotype:0000590
Genes: ced-6, rad-51, mtm-1, ced-9, srgp-1

## quiescence variant WBPhenotype:0001524
Genes: nlp-22, let-23, ceh-17, ceh-14, ceh-10

## halothane hypersensitive WBPhenotype:0001611
Genes: nduf-6, gas-1, nduf-2.2, ndus-8, nuo-1

## L4 lethal WBPhenotype:0001003
Genes: abu-1, pqn-79, sel-1, pqn-78, abu-2, pqn-2, pqn-90

## radiation induced germ cell apoptosis resistant WBPhenotype:0001850
Genes: eel-1, ubh-2, cep-1, ced-3, F45H10.2, garr-1, ced-4, ubh-3

